Organism: Homo sapiens
Source: miEAA, miRTarBase mature

microRNAs (77):
hsa-miR-1247-3p, hsa-miR-1273h-5p, hsa-miR-149-3p, hsa-miR-1827, hsa-miR-204-3p, hsa-miR-20b-3p, hsa-miR-2114-5p, hsa-miR-24-3p, hsa-miR-30b-3p, hsa-miR-3178, hsa-miR-3192-5p, hsa-miR-326, hsa-miR-330-5p, hsa-miR-3622b-5p, hsa-miR-3652, hsa-miR-3689a-3p, hsa-miR-3689b-3p, hsa-miR-3689c, hsa-miR-383-3p, hsa-miR-3929, hsa-miR-4284, hsa-miR-4314, hsa-miR-4327, hsa-miR-4430, hsa-miR-4478,
hsa-miR-4505, hsa-miR-4537, hsa-miR-455-3p, hsa-miR-4646-5p, hsa-miR-4649-3p, hsa-miR-4722-5p, hsa-miR-4728-5p, hsa-miR-4743-5p, hsa-miR-4768-3p, hsa-miR-4787-3p, hsa-miR-485-5p, hsa-miR-514a-5p, hsa-miR-517-5p, hsa-miR-5186, hsa-miR-518d-5p, hsa-miR-518e-5p, hsa-miR-518f-5p, hsa-miR-519a-5p, hsa-miR-519b-5p, hsa-miR-519c-5p, hsa-miR-520c-5p, hsa-miR-520g-5p, hsa-miR-522-5p, hsa-miR-523-5p, hsa-miR-526a-5p,
hsa-miR-5588-3p, hsa-miR-5684, hsa-miR-5690, hsa-miR-5787, hsa-miR-6089, hsa-miR-619-5p, hsa-miR-6499-3p, hsa-miR-6499-5p, hsa-miR-6506-5p, hsa-miR-6516-5p, hsa-miR-668-5p, hsa-miR-6720-3p, hsa-miR-6779-5p, hsa-miR-6780a-5p, hsa-miR-6785-5p, hsa-miR-6799-5p, hsa-miR-6808-5p, hsa-miR-6842-3p, hsa-miR-6866-5p, hsa-miR-6883-5p, hsa-miR-6884-5p, hsa-miR-6893-5p, hsa-miR-7106-5p, hsa-miR-7846-3p, hsa-miR-7977,
hsa-miR-889-5p, hsa-miR-940

microRNA set: ULBP3
